Organism: Homo sapiens
Source: Harmonizome dataset KEGG Pathways
Set type: pathway
Association: protein-pathway associations from curated pathways
Measurement: association by literature curation

Genes (44):
- ABAT (4-aminobutyrate aminotransferase)
- ACAA1 (acetyl-CoA acyltransferase 1)
- ACAA2 (acetyl-CoA acyltransferase 2)
- ACADM (acyl-CoA dehydrogenase medium chain)
- ACADS (acyl-CoA dehydrogenase short chain)
- ACAT1 (acetyl-CoA acetyltransferase 1)
- ACAT2 (acetyl-CoA acetyltransferase 2)
- ALDH1A3 (aldehyde dehydrogenase 1 family member A3)
- ALDH1B1 (aldehyde dehydrogenase 1 family member B1)
- ALDH2 (aldehyde dehydrogenase 2 family member)
- ALDH3A1 (aldehyde dehydrogenase 3 family member A1)
- ALDH3A2 (aldehyde dehydrogenase 3 family member A2)
- ALDH6A1 (aldehyde dehydrogenase 6 family member A1)
- ALDH7A1 (aldehyde dehydrogenase 7 family member A1)
- ALDH9A1 (aldehyde dehydrogenase 9 family member A1)
- AOX1 (aldehyde oxidase 1)
- AUH (AU RNA binding methylglutaconyl-CoA hydratase)
- BCAT1 (branched chain amino acid transaminase 1)
- BCAT2 (branched chain amino acid transaminase 2)
- BCKDHA (branched chain keto acid dehydrogenase E1 subunit alpha)
- BCKDHB (branched chain keto acid dehydrogenase E1 subunit beta)
- DBT (dihydrolipoamide branched chain transacylase E2)
- DLD (dihydrolipoamide dehydrogenase)
- ECHS1 (enoyl-CoA hydratase, short chain 1)
- EHHADH (enoyl-CoA hydratase and 3-hydroxyacyl CoA dehydrogenase)
- HADH (hydroxyacyl-CoA dehydrogenase)
- HADHA (hydroxyacyl-CoA dehydrogenase trifunctional multienzyme complex subunit alpha)
- HADHB (hydroxyacyl-CoA dehydrogenase trifunctional multienzyme complex subunit beta)
- HIBADH (3-hydroxyisobutyrate dehydrogenase)
- HIBCH (3-hydroxyisobutyryl-CoA hydrolase)
- HMGCL (3-hydroxy-3-methylglutaryl-CoA lyase)
- HMGCS1 (3-hydroxy-3-methylglutaryl-CoA synthase 1)
- HMGCS2 (3-hydroxy-3-methylglutaryl-CoA synthase 2)
- HSD17B10 (hydroxysteroid 17-beta dehydrogenase 10)
- HSD17B4 (hydroxysteroid 17-beta dehydrogenase 4)
- IVD (isovaleryl-CoA dehydrogenase)
- MCCC1 (methylcrotonyl-CoA carboxylase subunit 1)
- MCCC2 (methylcrotonyl-CoA carboxylase subunit 2)
- MCEE (methylmalonyl-CoA epimerase)
- MMUT (methylmalonyl-CoA mutase)
- OXCT1 (3-oxoacid CoA-transferase 1)
- OXCT2 (3-oxoacid CoA-transferase 2)
- PCCA (propionyl-CoA carboxylase subunit alpha)
- PCCB (propionyl-CoA carboxylase subunit beta)

Gene list: valine leucine and isoleucine degradation
